Therapeutic Target Database, clinical trial target

Drugs by highest clinical status
Phase 2/3: Legumain-cleavable doxorubicin prodrugs (modulator)
Investigative: PMID24775305C7u (inhibitor)

Function: Can also cleave aspartyl bonds slowly, especially under acidic conditions. Required for normal lysosomal protein degradation in renal proximal tubules. Required for normal degradation of internalized EGFR. Plays a role in the regulation of cell proliferation via its role in EGFR degradation. May be involved in the processing of proteins for MHC class II antigen presentation in the lysosomal/endosomal system. Has a strict specificity for hydrolysis of asparaginyl bonds.
EC number: EC 3.4.22.34
Class: Peptidase
Synonyms: Protease, cysteine 1; PRSC1; Asparaginyl endopeptidase
Gene: LGMN
Target: Legumain (LGMN)
